microRNA set: protein amidation (GO:0018032)
Species: Mus musculus
Database: miEAA, GO Annotations indirect mature

microRNAs (1):
- mmu-miR-340-5p
